PD232617
Homo sapiens, Probes & Drugs

Targets (4):
- ALDH1A1 (aldehyde dehydrogenase 1 family member A1): biochemical pActivity 4.45
- FFP: biochemical pActivity 5.35
- HPGD (15-hydroxyprostaglandin dehydrogenase): biochemical pActivity 4.45
- IMPA1 (inositol monophosphatase 1): biochemical pActivity 4.55
